microcytic anemia
Saccharomyces cerevisiae S288C, Alliance of Genome Resources disease annotations

An anemia that is characterized by a low normal mean corpuscular volume (MCV) (less than 80 fL) and is defined by the presence of small, often hypochromic, red blood cells in a peripheral blood smear.

Identifier: DOID:11252
Synonyms: Anemia, Hypochromic Microcytic, with Defect in Iron Metabolism; IRIDA; Iron-Handling Disorder, Hereditary; Iron-Refractory Iron Deficiency Anemia; Pseudo-Iron-Deficiency Anemia; TMPRSS6-RELATED CONDITION
Parent terms: is a anemia
Child terms with annotated genes: hypochromic microcytic anemia (10); thalassemia (7); hemolytic disease of the fetus (1); sideroblastic anemia (12)
Evidence codes: IMP mutant phenotype; ISS sequence or structural similarity

Associated genes (1):
- VPS1 (dynamin-like GTPase VPS1): implicated, IMP PMID:37060997; ISS based on DNM2 (Hsa) PMID:37060997

Further genes annotated to more specific terms (27):
NAM2, JAC1, PUS2, GRX5, GZF3, GAT1, VPS70, GTT2, CCA1, ESA1, SMF3, EST2, HEM25, BOR1, SMF2, SMF1, ERG24, CCC2, ATM1, SSC1, TRE2, GLR1, MSY1, ECM10, HEM1,
PUS1, HBS1
